Organism: Homo sapiens
Source: Rat Genome Database disease ontology annotations
Evidence codes: IEP expression pattern

Genes annotated directly (2):
- KISS1 (KiSS-1 metastasis suppressor): IEP PMID:16757546
- ANG (angiogenin): IEP PMID:12705339

Further genes annotated to more specific terms (17):
INSR MSH2 GPC3 IGF2 PDGFRB MLH1 TIMP3 NLRP7 TOP6BL MMP2 MEI1 PDGFB POU5F1 EFTUD2 FGF8 CGA KHDC3L

Disease: trophoblastic neoplasm
A germ cell and embryonal cancer that derives from trophoblastic tissue.
Identifier: DOID:4085
Synonyms: Trophoblast Cancer; trophoblast cancers; Trophoblastic Cancer; Trophoblastic Cancers; trophoblastic neoplasms; Trophoblastic Tumor
Parent terms: is a germ cell and embryonal cancer; is a Germ Cell and Embryonal Neoplasms; is a Neoplastic Pregnancy Complications
Child terms with annotated genes: gestational trophoblastic neoplasm (11); choriocarcinoma (7)
